Organism: Homo sapiens
Source: miEAA, miRTarBase mature

microRNAs (3):
hsa-miR-124-3p, hsa-miR-132-3p, hsa-miR-181a-5p

microRNA set: PLA2G4C
